# PMC7471622-mmc5.xlsx-down Wih Age NB adult-Unnamed 8

Organism: Homo sapiens
Source: Enrichr library Rummagene signatures
Set type: gene sets mined from supplementary tables of open-access papers
Resource: https://rummagene.com/

Labelled down (18):
- TTR (transthyretin)
- PDK4 (pyruvate dehydrogenase kinase 4)
- SYNGR4 (synaptogyrin 4)
- MAP7D3 (MAP7 domain containing 3)
- FABP5 (fatty acid binding protein 5)
- FSTL5 (follistatin like 5)
- RGS4 (regulator of G protein signaling 4)
- SMOC1 (SPARC related modular calcium binding 1)
- NPNT (nephronectin)
- LMCD1 (LIM and cysteine rich domains 1)
- TM4SF4 (transmembrane 4 L six family member 4)
- FXYD3 (FXYD domain containing ion transport regulator 3)
- KLHL41 (kelch like family member 41)
- MBOAT4 (membrane bound ghrelin O-acyltransferase MBOAT4)
- FAP (fibroblast activation protein alpha)
- FABP5P3 (fatty acid binding protein 5 pseudogene 3)
- SLC22A17 (solute carrier family 22 member 17)
- GPC6 (glypican 6)

Study: PMC7471622
